GO term: histamine biosynthetic process
Species: Gallus gallus
Database: Gene Ontology annotations
Description: The chemical reactions and pathways resulting in the formation of histamine, a physiologically active amine, found in plant and animal tissue and released from mast cells as part of an allergic reaction in humans.
Identifier: GO:0001694
Synonyms: histamine anabolism; histamine biosynthesis; histamine formation; histamine synthesis
Parent terms: is a histamine metabolic process; is a biogenic amine biosynthetic process
Aspect: biological process
Evidence codes: IBA biological aspect of ancestor; IEA electronic annotation

Genes annotated directly (1):
- HDC (histidine decarboxylase): involved in, IBA; IEA
